Compound: droperidol
Species: Rattus norvegicus
Database: DrugCentral

Targets (4):
- Adra1a (adrenoceptor alpha 1A): pIC50 8.78; gpcr
- Adra1b (adrenoceptor alpha 1B): pKi 8.01; gpcr
- Htr1a (5-hydroxytryptamine receptor 1A): pIC50 6.62; gpcr
- Pgrmc1 (progesterone receptor membrane component 1): pKi 5.695; membrane receptor
